Gene list: trefoil
Organism: Homo sapiens
Source: Harmonizome dataset GeneRIF Biological Term Annotations
Set type: biological term
Association: gene-biological term associations from literature-supported statements describing functions of genes
Measurement: association by literature curation

Genes (17):
- SCGB2A2 (secretoglobin family 2A member 2)
- DMBT1 (deleted in malignant brain tumors 1)
- STAT6 (signal transducer and activator of transcription 6)
- LRP2 (LDL receptor related protein 2)
- VANGL1 (VANGL planar cell polarity protein 1)
- NEWENTRY
- IL13 (interleukin 13)
- EGF (epidermal growth factor)
- GKN2 (gastrokine 2)
- TFF1 (trefoil factor 1)
- AKT1 (AKT serine/threonine kinase 1)
- TFF2 (trefoil factor 2)
- TFF3 (trefoil factor 3)
- IL33 (interleukin 33)
- CRABP1 (cellular retinoic acid binding protein 1)
- IL4 (interleukin 4)
- CEBPB (CCAAT enhancer binding protein beta)
